Organism: Homo sapiens
Source: Enrichr library PFOCR Pathways 2023
Set type: genes read from a pathway figure of a published paper
Resource: https://pfocr.wikipathways.org/

Genes (11):
- C5 (complement C5)
- C2 (complement C2)
- C1S (complement C1s)
- CR1 (complement C3b/C4b receptor 1 (Knops blood group))
- C1S2
- C1S1
- CS (citrate synthase)
- TCN1 (transcobalamin 1)
- CFH (complement factor H)
- C3 (complement C3)
- CFI (complement factor I)

Gene list: PMC6426753 F1
Study: PMC6426753
